Compound: ethyl 4-(5-formylfuran-2-yl)benzoate
Species: Homo sapiens
Database: Probes & Drugs

Targets (7):
- KDM4E (lysine demethylase 4E): biochemical pActivity 4.7
- MAPT (microtubule associated protein tau): biochemical pActivity 5.1
- NPC1 (NPC intracellular cholesterol transporter 1): biochemical pActivity 6.35
- POS-1: biochemical pActivity 4.36
- PVDQ: biochemical pActivity 5.03
- RAB9A (RAB9A, member RAS oncogene family): biochemical pActivity 7.0
- RORC (RAR related orphan receptor C): biochemical pActivity 4.72
